Organism: Homo sapiens
Source: TFLink, small- and large-scale evidence

Targets (2):
INS PC

Transcription factor: MAFA (MAF bZIP transcription factor A)
